Organism: Homo sapiens
Source: Enrichr library Descartes Cell Types and Tissue 2021
Set type: marker genes of a cell type
Resource: https://descartes.brotmanbaty.org/bbi/human-gene-expression-during-development/

Genes (146):
TRDN, SLC17A1, MGAM, MESP1, CHRND, SHISA8, CLDN10, EYA1, SNOU13, CLEC18C, SLC34A2, LINC01014, CHRNA4, SIM2, OR7E28P, SLC3A1, CHRNA1, SLC6A5, TRABD2B, ADAMTS9-AS1, UNC5B-AS1, MAEL, FGF13-AS1, RNU6-436P, LRP2,
CLRN3, GRIK2, USH1C, PDZD7, PTPRO, STMN4, OBP2B, AOC4P, NKAIN1, SLIT1, PCDH15, OLFM3, SHISA9, ACSM2A, GLYATL1, RBM20, CALCA, SLC13A1, DMRT3, SNORA59B, LMX1B, WFIKKN1, LINC00488, SLC34A1, LYPD1,
DNAJC5G, ANKRD1, CEP164P1, SALL3, ELOVL2, DDN, LRRTM1, COL2A1, NPHS2, RNU6-697P, SLC47A2, FAM153B, KIF1A, UNCX, SH2D5, OBP2A, SLC22A8, RNU6-1242P, RPS3AP44, CLIC5, FAT3, TRIM71, UMOD, GLYAT, PAPOLB,
LINC00366, DEFB1, ADGRG2, OR51E2, CITED1, PCDH9-AS1, KLK6, FAM78B, NOTUM, MMP26, GPHA2, LRTM2, SLC30A8, TCEAL2, DPYS, FOXI2, DCC, CLC, NPHS1, TAGLN3, SLC5A8, FGF8, KCNJ1, ZMAT4, MYO15A,
SNORA25, NRG1, SATB2-AS1, TMEM100, RNU6-768P, ECEL1, PCK1, RNU6-518P, GPR176, CDH6, NNAT, NKAIN3, IRX1, PRODH2, DGKK, KNG1, AQP6, TMEM200C, PPP1R1A, SLC12A1, WT1, RIMS1, ADAMTS20, ZDHHC22, ANAPC1P1,
CASR, DPYSL5, BARX1, PTPRQ, KCNC2, CLEC18B, OR51E1, TNNI1, AMER2, SALL1, SNORA63, KCNG3, SLC6A18, TMEM132D, ARHGEF34P, PAX9, VSTM2B, PROX1-AS1, DAPL1, HAO2, CHRNG

Set: Metanephric cells in Kidney
